purpura fulminans
Homo sapiens, Rat Genome Database disease ontology annotations

A purpura characterized by blood spots, bruising and discoloration of the skin resulting from coagulation in small blood vessels within the skin and rapidly leading to skin necrosis and disseminated intravascular coagulation. It is often fatal.

Identifier: DOID:0060538
Synonyms: purpura gangrenosa
Parent terms: is a purpura
Evidence codes: EXP inferred from experiment

Genes annotated directly (1):
- PROC (protein C, inactivator of coagulation factors Va and VIIIa): EXP from CTD PMID:18376272
